# Chemokine signaling pathway

Organism: Mus musculus
Source: miEAA, KEGG mature

microRNAs (269):
mmu-miR-324-3p, mmu-miR-743b-3p, mmu-miR-466q, mmu-miR-1953, mmu-miR-412-3p, mmu-miR-216b-5p, mmu-miR-27b-3p, mmu-miR-199a-3p, mmu-miR-129-1-3p, mmu-miR-128-3p, mmu-miR-466l-5p, mmu-miR-3098-3p, mmu-miR-1188-5p, mmu-miR-29a-3p, mmu-miR-294-3p, mmu-miR-24-3p, mmu-miR-2183, mmu-miR-448-3p, mmu-miR-20a-5p, mmu-miR-342-5p, mmu-miR-339-5p, mmu-miR-3068-5p, mmu-miR-17-5p, mmu-miR-466e-3p, mmu-miR-3470b,
mmu-miR-362-3p, mmu-miR-375-3p, mmu-miR-878-5p, mmu-miR-463-3p, mmu-miR-182-5p, mmu-miR-223-3p, mmu-miR-298-5p, mmu-miR-804, mmu-miR-297b-3p, mmu-miR-290a-5p, mmu-miR-26a-5p, mmu-miR-151-5p, mmu-miR-466b-3p, mmu-miR-5116, mmu-miR-532-3p, mmu-miR-351-5p, mmu-miR-101a-3p, mmu-miR-29b-3p, mmu-miR-34b-5p, mmu-miR-124-3p, mmu-miR-3095-5p, mmu-miR-495-3p, mmu-miR-590-3p, mmu-miR-146a-5p, mmu-miR-150-5p,
mmu-miR-125a-5p, mmu-miR-431-5p, mmu-miR-33-5p, mmu-miR-1195, mmu-miR-145a-5p, mmu-miR-224-5p, mmu-miR-484, mmu-miR-551b-3p, mmu-miR-541-5p, mmu-miR-1933-5p, mmu-miR-669c-3p, mmu-miR-3089-5p, mmu-miR-466k, mmu-miR-669f-3p, mmu-miR-3106-5p, mmu-miR-188-3p, mmu-miR-3082-3p, mmu-miR-330-5p, mmu-miR-466f-3p, mmu-miR-155-5p, mmu-miR-466g, mmu-miR-669g, mmu-miR-9-5p, mmu-miR-1897-5p, mmu-miR-1187,
mmu-miR-3078-5p, mmu-miR-466i-5p, mmu-miR-204-5p, mmu-miR-1981-5p, mmu-miR-669a-3p, mmu-miR-211-5p, mmu-miR-125b-5p, mmu-miR-1a-3p, mmu-miR-381-3p, mmu-miR-22-5p, mmu-miR-466n-3p, mmu-miR-140-5p, mmu-miR-1912-3p, mmu-miR-486b-5p, mmu-miR-466d-5p, mmu-miR-7a-2-3p, mmu-miR-709, mmu-miR-504-5p, mmu-miR-1971, mmu-miR-466a-5p, mmu-miR-5127, mmu-miR-876-5p, mmu-miR-10a-5p, mmu-miR-19b-3p, mmu-miR-129-2-3p,
mmu-miR-3100-5p, mmu-miR-214-3p, mmu-miR-301b-3p, mmu-miR-542-3p, mmu-miR-453, mmu-miR-10b-5p, mmu-miR-3473a, mmu-miR-1898, mmu-miR-297c-5p, mmu-miR-875-3p, mmu-miR-466p-3p, mmu-miR-342-3p, mmu-miR-486a-5p, mmu-miR-302a-3p, mmu-miR-3057-3p, mmu-miR-3082-5p, mmu-miR-136-5p, mmu-miR-302d-3p, mmu-miR-146b-5p, mmu-miR-3110-5p, mmu-miR-3097-3p, mmu-miR-3090-3p, mmu-miR-346-5p, mmu-miR-34a-3p, mmu-miR-297b-5p,
mmu-miR-665-3p, mmu-miR-450b-3p, mmu-miR-3473d, mmu-miR-3100-3p, mmu-miR-1896, mmu-miR-15a-5p, mmu-miR-654-3p, mmu-miR-335-3p, mmu-miR-1958, mmu-miR-741-3p, mmu-miR-181a-5p, mmu-miR-466o-3p, mmu-miR-882, mmu-miR-5135, mmu-miR-7b-5p, mmu-miR-149-5p, mmu-miR-3086-3p, mmu-miR-3473c, mmu-miR-1943-5p, mmu-miR-302b-3p, mmu-miR-291b-3p, mmu-miR-3968, mmu-miR-3077-3p, mmu-miR-126a-3p, mmu-miR-143-3p,
mmu-miR-186-5p, mmu-miR-378a-3p, mmu-miR-875-5p, mmu-miR-1199-5p, mmu-miR-1931, mmu-miR-187-3p, mmu-miR-27a-3p, mmu-miR-203-3p, mmu-miR-199b-3p, mmu-miR-1927, mmu-miR-328-3p, mmu-miR-210-3p, mmu-miR-3470a, mmu-miR-212-3p, mmu-miR-761, mmu-miR-384-3p, mmu-miR-5113, mmu-miR-743a-3p, mmu-miR-30e-5p, mmu-miR-5101, mmu-miR-344-3p, mmu-miR-292a-5p, mmu-miR-23a-3p, mmu-miR-105, mmu-miR-669e-5p,
mmu-miR-3113-5p, mmu-miR-1198-5p, mmu-miR-126a-5p, mmu-miR-694, mmu-miR-1933-3p, mmu-miR-295-3p, mmu-miR-29b-1-5p, mmu-miR-103-3p, mmu-miR-202-3p, mmu-miR-3085-3p, mmu-miR-345-3p, mmu-miR-871-5p, mmu-miR-3971, mmu-miR-291a-3p, mmu-miR-208a-5p, mmu-miR-7a-1-3p, mmu-miR-132-3p, mmu-miR-3475-3p, mmu-miR-546, mmu-miR-467g, mmu-miR-674-5p, mmu-miR-713, mmu-miR-5100, mmu-miR-539-3p, mmu-miR-1930-5p,
mmu-miR-411-5p, mmu-miR-466m-3p, mmu-miR-706, mmu-miR-466d-3p, mmu-miR-205-5p, mmu-miR-3064-5p, mmu-miR-5133, mmu-miR-509-5p, mmu-let-7b-5p, mmu-miR-669o-3p, mmu-miR-329-3p, mmu-miR-31-5p, mmu-miR-296-3p, mmu-miR-717, mmu-miR-758-3p, mmu-miR-5114, mmu-miR-582-5p, mmu-miR-451a, mmu-miR-297a-5p, mmu-miR-3066-5p, mmu-miR-1b-5p, mmu-miR-466c-3p, mmu-miR-466i-3p, mmu-miR-466l-3p, mmu-miR-669b-5p,
mmu-miR-106a-5p, mmu-miR-494-3p, mmu-miR-3087-3p, mmu-miR-669m-3p, mmu-miR-434-3p, mmu-miR-296-5p, mmu-miR-362-5p, mmu-miR-139-5p, mmu-miR-692, mmu-miR-133a-3p, mmu-miR-376b-3p, mmu-miR-467f, mmu-miR-466e-5p, mmu-miR-106b-5p, mmu-miR-511-3p, mmu-miR-466p-5p, mmu-miR-759, mmu-miR-703, mmu-miR-207, mmu-miR-129-5p, mmu-miR-185-5p, mmu-miR-148a-3p, mmu-miR-3102-3p, mmu-miR-5125, mmu-miR-134-5p,
mmu-miR-466a-3p, mmu-miR-344f-3p, mmu-miR-363-5p, mmu-miR-683, mmu-miR-7a-5p, mmu-miR-340-5p, mmu-miR-673-5p, mmu-miR-1192, mmu-miR-873a-5p, mmu-miR-669a-3-3p, mmu-miR-3059-5p, mmu-miR-1983, mmu-miR-425-5p, mmu-miR-693-5p, mmu-miR-3112-5p, mmu-miR-142a-3p, mmu-miR-93-5p, mmu-miR-29c-3p, mmu-miR-122-5p
